Organism: Rattus norvegicus
Source: miEAA, miRWalk GO mature

microRNAs (7):
- rno-miR-183-5p
- rno-miR-199a-5p
- rno-miR-30a-5p
- rno-miR-30b-5p
- rno-miR-30c-5p
- rno-miR-30d-5p
- rno-miR-30e-5p

microRNA set: GO0016605 pml body
